Organism: Homo sapiens
Source: Harmonizome dataset Reactome Pathways 2024
Set type: pathway
Association: protein-pathway associations from curated pathways
Measurement: association by literature curation

Genes (24):
UQCC6, HSPA9, HSCB, LYRM4, LETM1, UQCC2, UQCC3, UQCRC1, CYC1, LYRM7, UQCRB, UQCRFS1, TTC19, UQCRQ, UQCC1, UQCC5, BCS1L, UQCR11, ISCU, NFS1, UQCR10, UQCRH, FXN, UQCRC2

Set: Complex III assembly
Link: https://reactome.org/PathwayBrowser/#/R-HSA-9865881
